ZNF648 (zinc finger protein 648)
Homo sapiens, ChEA3 tissue library, ovary

Content: genes co-expressed with the factor in samples of this tissue

Co-expressed genes (300):
ENHO, NTRK1, ALX4, MAFIP, FOXD4, C1QL4, RP11-505K1.1, TMEM132E, FOXP4, ARX, LRRC4B, NRXN2, CMTM5, PCDH8, NAA60, RP11-496I2.7, SLIT1, RP11-697E2.12, FOXD4L1, KCNC1, GPR20, NHLRC4, MXRA5Y, GPRC5B, MAG,
VASN, ROR2, VWFP1, GRK1, SEMA3G, PCDHA2, ZNF414, CENPVL3, ZNF786, RAX2, PCDHGC4, CD248, LRRTM1, TPBGL, RBMXL3, RP11-49P4.7, FLRT1, RPL5P7, C1QTNF4, ADRA1D, USP17L23, RP13-395E19.2, RP11-736N17.11, ROGDI, GARS1P1,
CCDC78, SSPOP, ZNF703, TNRC18, TRIL, ZBTB12, SPSB3, PCDHB18P, RP11-335E8.1, ARMC5, TSSK2, TECPR2, PAX2, PCDHA1, OR7E108P, GLI2, ZNF282, ST8SIA2, NOTCH3, RTN4R, CTNNA2, SLC7A8, VAX2, DIO3, DNAAF5,
AC009336.19, CPXM1, ZNF837, CHRNA1, SIX6, OR2V2, ALK, ZNF212, MED12, ADAMTS10, AP000344.4, PAWRP1, RP11-452D12.1, BRI3P1, WDR24, GLIS2, IGHV1OR21-1, PRRT4, RP11-372K20.1, RYKP1, XAB2, CGB1, OR7E10P, TSC2, LLGL1,
AL590762.11, PCDHA7, MAPK8IP3, FAM151B, AC112497.1, HMGB3P30, ZNF425, AC007389.1, KCND3, CH17-212P11.8, GDF5, RHOXF1, PAX5, RP11-496I2.4, HOXD11, KCNH2, IGHVII-26-2, EHMT2, RP11-178L8.4, KCNG3, PDIA4, CCDC120, CASKIN1, KCP, MATN4,
PTMAP1, PYY, RP11-460E7.8, DTX1, TCF7L1, EBLN1, SCN5A, PIANP, H3C6, CACNG5, RHBDL1, UNKL, AC004870.5, PDK2, AL034550.1, TNRC18P3, AC005336.5, HS6ST1P1, RPTOR, RP11-670N15.2, ARHGEF17, FBXL14, ALOX15P2, VWF, FAM181A,
FOXO3B, KRABD3, PFN3, RP11-293B20.2, TELO2, SLC18A3, RP11-759A9.2, RTL8B, ARAP3, PTPRS, STK32A, LRPAP1, SLC60A1, VN1R25P, AC009517.2, GRM4, CCDC71, NR5A1, IRF2BPL, DPYSL4, GOLGA2P8, RP1-137F1.3, OAF, RP11-812E19.12, INTS1,
ATP2B3, PKDCC, SLC22A12, PRRT2, ZNF618, MMP15, PCDHB12, CTB-180A7.8, ATOH8, PPY2P, HOXD13, POLR2A, BBS5, DVL3, KIRREL3, SOX21, BTBD17, CCDC60, USH1G, RIPPLY1, SEPTIN5, NTN3, TTYH3, HECTD3, TSPAN32,
ZIC4, TGFB3, FAXDC2, PDZD4, E4F1, LHX1, ESPNL, KCNF1, WDR86, CHTF18, FGFR1, LGI3, ISYNA1, WDR6, RP11-127H13.1, AC006539.3, RP11-644F5.12, RCOR2, FAM171A2, RP11-46I1.2, IGKV3OR2-268, CPNE6, RP11-1212A22.1, RP4-800G7.2, ZBTB45P1,
EXOC3L1, SIDT1, SCARF2, RP11-325L12.3, NT5DC2, MLST8, ASB12, RPL36P18, CPNE1, PCDHA11, TCEA2, TMEM39B, B4GALNT4, GPR45, SDHAP3, NCK2, RAB11B, BCAN, RP11-16P20.2, SNHG33, RP11-69A21.2, CYP26B1, AC010975.2, NELL1, RAB6B,
ASPSCR1, METTL24, LRIG1, KATNB1, DNASE1L2, PRKAR1B, IGHV7-27, SV2C, PTPN23, RPS27P15, CREBBP, TCF3, ZNF205, CLCN4, RP11-231C14.6, PLXNA2, H3C12, CHRNG, MOV10, CSNK1A1P1, EEF1B2P7, AC092162.2, DCHS1, CENPVL1, RP11-141O19.1,
PLEKHH3, EFNB1, AP000593.5, MEX3A, PHC1P1, DUX4L33, OR52M2P, KCNA5, HOXD9, TMEM121B, GSTP1P1, NTHL1, NCF1, TBL2, LDB1, TTYH2, IGLL1, ADGRB2, WNT9A, AC012358.4, OR7E31P, FZD2, FAM27E2, NACAD, RP11-220H4.2
